GO term: insulin-like growth factor binding protein complex
Species: Mus musculus
Database: Gene Ontology annotations
Description: A complex of proteins which includes the insulin-like growth factor (IGF) and a number of IGF-binding proteins. The complex plays a role in growth and development.
Identifier: GO:0016942
Synonyms: IGF binding protein complex
Parent terms: is a growth factor complex; is a extracellular protein-containing complex
Child terms with annotated genes: insulin-like growth factor ternary complex (4); insulin-like growth factor binary complex (2)
Aspect: cellular component
Evidence codes: IC inferred by curator

Genes annotated directly (1):
- Igfbp5 (insulin-like growth factor binding protein 5): part of, IC PMID:14680841

Further genes annotated to more specific terms (4):
Igfbp6 Igfals Igf1 Igfbp3
